Set: GOBP_CELLULAR_RESPONSE_TO_PEPTIDE
Species: Homo sapiens
Database: MSigDB 2026.2.Hs, GO biological process
Description: cellular response to peptide
Exact source: GO:1901653

Members (6):
ANO1, CASR, FIS1, NPR2, PPP1R9B, TIMP1
